Gene list: A172 (part 2 of 2)
Species: Homo sapiens
Database: Harmonizome dataset BioGPS Cell Line Gene Expression Profiles
Description: A immortal human brain-derived cell line cell that has the characteristics: Human cell line derived from glioblastoma. TKG0183(Deposited from Tohoku Univ.). (Cell Line Ontology, CLO_0050637)
Set type: cell line
Association: gene-cell line associations by differential expression of gene across cell lines
Measurement: gene expression by microarray

Low expression, continued:
GPC3, TRIM29, CRH, ADH1B, ELMO3, SHANK2, TULP2, KDR, USP49, TAF13, CENPT, KCNJ10, ZNF426, CEP131, SLC22A7, DIRAS2, CD8B, S100A7, ZBTB33, ANGPTL2, NOS1, RPL38, KIAA0586, ALDH1A1, KCTD14,
OSR2, YLPM1, RNF220, CFP, CASQ1, WDR91, MPO, PAK5, GLRA2, TNFRSF14, TOB2, RBP4, KCNJ4, NTS, POU2F3, ERG28, KRT20, PDE4A, BRINP3, HMHB1, MYLK3, CDH8, DPEP2, ACAN, KCNF1,
CNOT4, FGB, SCN4A, KPNA5, IL4, FOXC2, GTPBP10, TRPV2, CLUL1, PPP6R3, UBE2A, COPS5, ATG16L1, QTGAL, PIP5K1B, SIGLEC5, ZNF204P, CRYBA2, TSKS, ST3GAL2, RPL21, HYMAI, HTN1, VPS13D, FAABTP,
LILRA3, ATP8A1, ST8SIA1, THEMIS2, CACNG3, NOL6, NSMCE4A, RPS11, ZFP69B, TPSD1, NAALAD2, LCP2, TASL, GRK1, ACSBG1, KRT6A, ROPN1B, DKFZP434C153, BMP5, MRPL3, KIF17, FLT1, MAGEB2, MYB, IGSF6,
GAS2, HP1BP3, INHA, PGLYRP1, ITGAL, SRM, SRD5A2, STRAP, GLMN, ARPP21, NRP2, WDR6, MCM7, ODF1, RBM3, RFPL1S, H3C7, ALPG, CDHR5, L1TD1, CEP41, VSTM4, DNAH6, SLC27A2, TXLNA,
ESR1, LHX5, KCNQ4, LUZP4, GRIN2B, CDX1, SETD3, CA1, JAK3, KLK13, DPP6, DTNB, PCDHGA11, ATP2A3, ZKSCAN7, GBX2, ADAMTSL3, CNR1, LY86, GNL1, PRDM12, S1PR5, CHEK1, ZNF440, OR2B6,
CCR8, CIT, ATP2B3, KRT9, METTL17, SEMG1, OPRD1, AJAP1, IRF4, HEY2, IL5, GCM2, MAGI1, FAM110D, PLA2R1, PDE6C, TRMU, GRM1, TH, EGR4, DEFB126, PRKG1, TMED5, ABCB9, ABAT,
EPHA7, RASAL2, CKM, MMP24, CAPZB, WDHD1, CABP5, ANGEL1, SPATA31C2, GCNT1, CTAG2, PBOV1, RBM34, FLJ11292, PRO2012, C4BPB, NMRK2, PPCS, KLRC3, FKBP4, TP73, TCN1, PRR5L, IL3RA, PTPRS,
HOXB8, EYA4, ZNF506, CLCA2, COL4A3, FETUB, LYPLA2, LORICRIN, EGFL6, CMAS, FSHB, ADRA2C, CHRNB3, POLG, GIMAP4, PPP1R1A, MAP3K13, POU6F2, HHLA2, DCX, PAK6, SELE, POF1B, NHLH2, SLC13A4,
GABRA2, CRTAC1, BACH2, RFC5, LHX1, CCL1, EFNA2, PEX26, KLHDC8A, GALNT8, RBM12, TRPV6, FABP7, PICK1, KCND3, CTRC, SOX30, MATN4, CD36, OLFM4, KRT13, RLN1, SGSM3, FMO6P, BMP2,
TG, BMP10, NPPB, RTEL1, JHY, KISS1, RAG2, CES1P1, NDP, ERH, CCL23, HOOK1, ALG13, HAS1, REPS1, VAPB, EXTL1, KIF13A, ACTL6B, NUP205, TFIP11, PPARA, GAL3ST4, FCER1A, UPK1B,
RAD54L, TAAR3P, ZBTB7C, MGC4859, CACNG2, CNTN2, PPFIA2, GABRG3, ZNF165, GRIA1, CNTN1, SDHAF3, MEP1A, CTNND2, PRSS21, SI, DGCR6L, MBNL3, GDF10, MMP25, ELN, DNALI1, BRIP1, GSC2, ZNF334,
NEUROG2, FKBP11, MYH6, QARS, EED, SCGN, CXXC4, LOC57399, SLC52A1, GYPA, USP19, TMEM209, IL2, NPPA, FUT6, SCNN1A, SACK1E, FRMPD4, CRLF2, PSG11, BANK1, POU3F2, TUB, RUBCNL, SLCO4C1,
CALCR, IGLJ3, CSPG5, KCNK15, GABRA6, CDKN2D, CWH43, GADD45GIP1, RASSF9, HRC, SNRPA1, UBR5, APOC4, ADGRE1, ATF7, FFAR2, RERGL, CDHR1, SLITRK3, TRPC3, ADAM2, CRYBB3, NGFR, RNF126, TRPC7,
MSMB, OCM2, ITGB2, GHSR, PLCL2, MANEA, THSD7A, SCN8A, WDR73, ADRA1A, TRIM26, MYOZ2, EIF3H, ADGRB3, NDUFA1, CPSF1, NRG2, PDE6A, CBX6, PALMD, ANKRD53, APAF1, ZNF471, OR3A2, RPL39,
ANXA10, SEMA3F, SLC22A3, COL14A1, PRDM1, PLEKHS1, CENPI, SMR3B, FCGR3B, OLAH, IGLL1, CYP19A1, USP29, CYP2U1, SERPINF2, CYP4F8, VRTN, EPYC, SCN5A, KCNJ12, H3-4, ASAP1-IT1, FCAR, TNFRSF11A, STEAP4,
LMX1B, MYRIP, KLHL28, GDPD2, HES1, SLC44A1, MST1R, TREH, TMEM51, CASS4, KYNU, TRIM9, MMP20, HNRNPUL2, SGCG, ONECUT1, MYO1B, PAH, ZNF783, ITFG2, CCDC144A, FAM30A, AFF2, FABP6, MAGEC3,
MYL3, GTF2A1, ARL14, ZNF253, H3C12, HMGN5, HGD, ADGRV1, SFTPC, EPX, CYTL1, MS4A5, TIMM8A, FBXW10B, ACOXL, KCNK7, UNC13A, SDHA, MIA2, C8G, CALM3, PLA2G1B, ELANE, NPAT, RARS2,
LINS1, INTS8, PAX3, ZNF674, CYP4F3, LHCGR, ATG4A, H4C1, EDDM3B, TREML2, PDZK1, AURKAIP1, LRRC2, KDM5A, CHAF1A, H1-5, NOS2, PIPOX, DENND6B, SLC39A4, IL17A, SPRR1A, STEEP1, COXFA4L2, SMIM14,
SEMA3E, DNAJC11, IQCH, DYNC2H1, CCL2, TLX2, MICAL3, FUT7, EDNRB, CBARP, PCDH11X, TRDN, NRAP, CYP46A1, FBXO4, IMPG2, ARIH2, NUDC, SLC38A4, GRIK2, PFKFB1, ZFP36, GLYAT, PTH, LOC100130741,
DCAF7, ZNF606, PRG4, PITPNC1, POU3F1, MAK, ARC, RHCG, KLRF1, GRIA2, SPRR2C, MROH9, ACSL6, EXOSC10, SCN3A, CAMKV, HAO1, CFB, GPR132, SOX1, CFAP68, ZFPM2, FOXH1, KTN1, PKD2L2,
KCNMB2, PSPN, CRYAA, C6orf47, CALY, ZBTB39, CYB5A, REPS2, MYO19, AICDA, BCKDHB, BTF3P11, FAU, CROCC, GPR3, HP, JRK, LOC254896, SLC22A13, LRCH4, RIBC2, CLEC2D, VTI1B, CXCL11, SUMO2,
RND1, FAM135A, POU3F4, MSLN, CCNK, GRB7, OR2J2, DSN1, DKK2, ALKBH4, RPL8, ITK, E4F1, NPY, CABP2, LGALS2, FGF20, RET, ABCA4, GPR85, NASP, RAD54B, IFNAR2, ACVR1B, GABRA5,
P2RY10, CA4, SFRP1, ERO1B, RAI2, CA9, KLHL41, KIAA0040, COQ8B, ARFGAP1, DHDDS, ALOX15, B3GALT1, GRIA4, WDR62, PLCD1, PMCHL1, TBC1D22A, LRRTM4, IL12A, LPCAT3, GGCX, SOX5, TUBA4B, CYTH2,
CX3CL1, MRTFA, SLC18A1, PHLPP1, MMP26, RORC, GFAP, CCND2, METTL9, TINF2, SPATA1, ZIC3, TRMT61A, RNF31, CDH6, PSD, NAA11, KITLG, HMGXB4, MGC12488, MNDA, NOX5, ODAM, HOXD3, NACA2,
MARK2, MPIG6B, PPEF1, SGK2, PHF8, SMAD3, FUT9, NCAM2, ZNF324B, MTNR1A, NEUROD6, USP53, TAOK2, ZNF157, SLC13A1, FOXP3, SKIC2, AKR1D1, KRT12, SERPINA4, SYT13, SYCP2, BBOX1, FGF4, CPM,
OSTF1, KRT85, CTPS1, AGAP2, DELEC1, ZMYM1, RHAG, DACH1, ACADL, OR7E87P, SSX3, TNMD, SCGB1D1, KIZ, CST1, CLMN, KCNK2, BAX, SLC6A20, SCNN1D, GSTA1, SZRD1, TAC1, TRIM58, CD247,
PDLIM5, CEP295, MYOZ3, DPY19L1P1, MS4A4A, JMJD6, BHMT, PPBP, BRD7P3, ZNF302, HOPX, RAPGEF4, TMEM176B, B9D2, LDHC, MRPL41, SHCBP1L, PGAP4, WDR77, MAB21L4, PUM1, DPT, PMCH, HIF3A, FGFR2,
TUBA3D, CCL16, SBNO1, ARHGAP26, POU6F1, CTAGE11P, IKZF2, IL1R1, HEATR6, SPTLC3, EFHC2, HPCA, TRPC2, SRF, KIR3DX1, FUBP1, GPR88, GTF3C4, TRIM62, ATF7IP2, FGF23, IKZF4, ATOH1, GPLD1, NPAS1,
SPDEF, KCNV1, LLGL1, ADH1C, CALML5, PRX, LOC100506571, MAP6D1, MTUS2, CCAR2, ARSD, WWOX, PRPS1, TYMS, NUDT7, ZNF556, OR1E1, EXPH5, JCHAIN, BUB3, LOC51145, GABARAPL3, AFM, RUNDC3B, GTF2B,
CD84, TRO, ZNF232, ANKS1B, ZNF750, RGS13, NLGN1, ARHGAP15, DNMT3A, HMGA1, RHO, LLPH, MRPL16, DNMT1, OR10H2, FEZ1, TRMT5, EIF2B1, RASA2, SMG1, BIRC7, GPR75, CYP2J2, TRIM17, SAA3P,
PTGER3, MYH7B, NCR1, AGBL3, HSD3B1, ZBTB16, WNK1, CHD2, NUP107, SLIRP, ACSM1, H4C2, ATAD5, KRTAP4-7, CBLIF, IL9, BAZ2A, H2BC11, THOC2, SIGLEC7, VCP, AKAP5, EMCN, GID8, KHDRBS1,
CACNG5, GPR65, RBP3, GATM, TRPC6, KLK11, DHX34, CLDN6, SPAG6, HOXD12, PTAFR, ADORA3, MLC1, MAPK13, VNN1, CNOT1, EPHA5, CCDC134, F2, SLC5A1, TOX3, TNS1, ANGPTL7, ASCL2, CD28,
POLD1, TLL1, PWAR5, UGT2A3, MRTO4, SNRNP35, XYLB, LRRN3, GABRP, GUCA2A, COL10A1, MGAT4C, KIF24, PITPNM3, PGCKA1, CBL, PBX2, MAGIX, CYP7A1, FKRP, TMEM160, CYP2A13, OR1A2, CLIC5, NFKBIL1,
PRMT5, SPAM1, CFAP45, LPAR4, SNRPD3, NUDT1, TRAT1, CCDC71, LGALS13, ASPN, CYLC1, ASMTL-AS1, TRD, ADAM7, ZFP2, CA10, ACTA1, TGFBR3, LINC00472, AMHR2, TP63, CACNA2D1, ACE, RPRM, DPEP1,
MUC16, CEP135, INHBA, CALML4, PTPN6, ETV6, PRKCQ, MAOB, VIPR2, CRISPLD2, COCH, UGT2B15, GIMAP6, WNT2B, NR5A1, ASCC2, WARS2, RBFA, KLRC4, AFF3, TMT1A, ADRA2B, GBF1, ASGR2, BARX2,
KLK8, PRPF6, POMT1, ZNF135, SYNGR4, GSTT4, PROC, RCAN2, TCF15, MAGEA11, SULT1B1, NFASC, HPD, TCEAL1, EHF, KRTAP1-3, RBBP6, LILRB1, MBTD1, HMGN2, MYEF2, RASSF7, SCN10A, NPY2R, LRRC19,
DTX4, MTA2, STAMBPL1, DNAI4, GGTLC2, SLCO1C1, CCN6, POLH, RPL37A, TXK, SAGE1, UTF1, TLX1, PCNA, CCDC88C, MUC5B, ASB4, TMEM100, ACADM, ADAM22, KRT36, ADAM18, TM7SF2, ANO1, SERPINC1,
G0S2, MMP12, CXCL14, ETV7, SLC9A2, IKZF3, SLC17A1, MTCL2, INE1, PAPPA2, H2AJ, GPN3, UQCRH, ATP4B, ACTN2, ANGPTL3, TPPP3, TNNT2, PDGFRA, CDH7, PGRMC1, TSPAN6, ALOX5AP, CHCHD7, NCAPG2,
CDON, FAM53B, PCDHB1, SLC30A10, DNASE1, PRKCG, MMP27, FUZ, SLC6A14, SAMD9, HSPA4L, CACNA1F, NPAS3, CRYBG2, AHSG, YARS2, LILRA4, TRIM10, NID2, PVRIG, MUC5AC, ZKSCAN8, APEX1, TBX1, CLDN8,
H2AC15, PF4V1, APOBEC3F, SLIT3, NOL4, CALCRL, NPR2, SPATA6, ZDHHC8BP, PPT2, MLLT1, AQP4, GALR2, CCKAR, RFX1, EFS, C8B, CAMKMT, MYL10, COL21A1, POLR3G, NHLH1, TF, TRMT44, OR7E19P,
SNCA, GCHFR, PKP1, CLDN11, CIDEA, CARHSP1, HIC1, NAT8B, FGL1, MCF2L2, SNCAIP, NOVA1, NABP1, SORCS3, GRB2, VPREB1, LDHAL6B, NARF, HTR7P1, GPX3, XRCC3, ZFP36L2, FAM216A, CBX8, GPM6B,
GP1BB, MMRN1, POLA2, GTF2H4, UBE2O, ABCC6, CCL17, LEMD3, PTTG1, CD40, PRTN3, RPF1, IFNA1, CIRSR, BCAS1, SLC27A6, ST18, CADPS2, DDR1-DT, LEP, TCP10L, NMBR, DDO, SYNJ2BP, DRG1,
ART3, MYOZ1, PAX8, RAMP2, CRYBA1, CCL24, EDA, RIMS2, GAL3ST1, UMOD, HPSE, MEP1B, PECAM1, KCNJ16, POLR1G, CHRNB2, CHL1, RASIP1, RAD54L2, UBE2G2, CATR1, ZC2HC1C, SLC4A8, CCL5, CXCR3,
POU2AF1, CDA, PYGO1, EIF4B, ETFB, ATP12A, SLC17A3, MMD, VTCN1, OMP, SLC4A1, KCNIP2, C3orf36, RASGRF1, WWP2, CAPN9, AKT1, HLA-DQB2, HTR2A, SLC26A4, ADCY10, ASH1L, SH3BP1, CCDC82, TXN2,
HTT, TELO2, PATZ1, HCP5, IFNA6, INSL6, SCN7A, CACNA2D2, AGTR1, TDRD12, DUOX2, ATP1A3, RBM4, EPHA1, ARHGEF16, LGI1, PCDH7, CELF3, POLE, POPDC2, PCDHGA10, PNPLA4, IL36RN, OPCML, AMH,
DDX43, GUCY1B1, CDHR2, ADA2, HIP1R, MYH3, RAD9A, CEP72, DSC3, NCAPD3, C9, N4BP2L2-IT2, DAZAP1, OTOR, HTR7, ADIRF, FAM106A, CYP2R1, CLDN14, KEL, TULP3, MSTN, MFAP5, SPTBN4, PPIL2,
RSRP1, THRA, PCYT1B, DEF6, ICMT, RNLS, PCBP2, COLEC12, SAMSN1, BTN3A1, FCN1, RRM2, ARHGAP35, MYBPC1, ESRRB, DVL1, AGTR2, ZNF391, CD163, PDC, APOF, NDUFAF7, IBA57, DENND3, POU5F1B,
POM121, MYT1L, SYCP1, ACAD10, STAR, PDHA2, MMP10, PPP4R4, REG1A, PGS1, PSMD10, OPA3, SPTBN5, CRYGA, H6PD, KIR2DS4, H4C3, UBE4A, PADI1, MPZL2, SRSF2, SPATA31F2P, TNNI2, GYS2, NPY5R,
ALDH8A1, TRPM8, PASK, PDE4B, HAS2, TSPAN2, LTBR, CELA2A, EMILIN2, LDB3, NUDT15, CCL20, CETP, EBF2, AREG, PDIA5, HSP90AA1, TGM4, DSCC1, PDE3A, ZSCAN5A, STK32B, METTL1, ITPK1, PLA2G7,
PSG2, AGO1, CD2, HNRNPM, CDCA3, TMPO, SLC5A2, TRPM3, AUNIP, NUBPL, SLC35F5, CERNA1, CCDC177, TPO, RASGRP1, H4C6, KCNA5, OR1F2P, APOB, ST8SIA5, ZNF835, CYP4F2, HAUS7, BCL2L11, HYAL4,
PRDM8, LRRC8B, SLC10A1, RGCC, ATP1B4, HSD11B2, SPIDR, SHH, E2F1, SLC25A21, PRMT8, TLR1, MEFV, CYP4B1, GLP2R, TCF20, MAPK8IP3, THBD, FGA, PATJ, ZNF81, CXCL1, ACKR1, FABP2, DCN,
KCNJ5, KIR2DL4, NUS1P3, CYP2C8, BCOR, TPH1, ZNF492, ANKEF1, RIT2, SIX1, HEPH, DNAI7, MTHFD2L, AFG2B, SCNN1B, CIAO1, HIPK1, BRS3, TEF, NR5A2, HLA-DPA1, IFNG, OR10H1, LGI2, ALDH1A2,
AIFM1, ZNF749, PSORS1C2, SNHG14, GCM1, NCAN, CTRB2, FKBP2, CTAGE1, CROT, SERPINB10, PDE3B, SAMM50, KCNN2, AVPR1A, PLA2G2A, EWSR1, EPOR, ST7, GPR183, PRSS1, KCNE5, FBXO24, KCNE4, RAB9BP1,
MGAT5, MACF1, SDHD, UGT8, CA2, OTOF, CRYBB1, PLEKHA6, KCNJ9, NCALD, PIGL, MS4A2, ZNF214, GALNT3, CFAP44, TUT1, GSTA3, AZGP1P1, HSP90B1, ROS1, CEP152, CCDC30, GOLIM4, COL11A2, OMG,
PRDM14, PRR4, RPA2, PELP1, ALOX12, MLANA, ZNF107, TSPOAP1, KCNAB2, RARA, NME6, PRM1, OTUD3, KRT5, FAM224A, HS3ST1, HILPDA, HRH3, FGF1, SDHAF1, KLRA1P, CCKBR, AKR1B10, VWA1, IER3IP1,
INTS1, FSTL4, NR4A2, TMEM176A, CAMK4, NCAPH, SLCO5A1, SIX5, S100G, LMOD1, TRGV5, ZNF682, OPRM1, CD6, HOXB13, MSX2, CLEC3B, NINJ2, POP5, PTCH2, S1PR2, DHX57, RPL23AP32, ABCB7, APLNR,
IQCC, DHRS12, GRB14, KCNK10, SEC13, TLR5, RUNX1T1, BTBD7, FBL, ZNF484, PTTG3P, CEACAM5, TROAP, EXOSC7, CDK11A, SSH3, SNHG3, TNRC6B, TEX12, PACRG, LPAR1, CROCCP3, SLC22A11, FAM174B, CXCL8,
RALYL, LRP1B, KCNAB3, PTDSS1, KDM2A, GFER, FCGR2C, NPTX1, CHI3L2, TAL1, ANKRD34C, NCS1, OMD, LTA, SLC17A6, CDK5RAP2, CEACAM7, SLC4A10, FCGR2A, PAX9, MRPL2, TMPRSS15, SLITRK2, RFPL1, GPR6,
F5, PYGM, PTPRZ1, MAGEC2, TIGD6, CABP1, SFTPA2, PAX2, SEC14L2, DSG1, TUBGCP2, LY75, STATH, MYH1, DCC, HES2, SRD5A3, GMFG, DNAJC4, BRDT, C1QB, MTTP, SMAD9, KCNG2, ARSL,
MCM5, IL19, CHD8, PRSS16, PYY2, DBF4B, FABP5, CLASRP, ZNF544, CAPN10, AP3B2, ZNF442, MATN1, DOCK1, FLG, TPMT, UGT2B4, CD5L, PLCB1, NRXN1, ITGB3, SS18L2, RAB33B, RPS28, CYSLTR2,
PRG2, HAMP, TAF1, VGLL3, MNMIP1, PPIH, LGALS4, EXO5, AKAP8, SVEP1, EPHX3, CASP1, PLCH2, MMP13, CSE1L, CYP2F1, CX3CR1, APOA1, PRPF19, FAAP24, LIPC, SAMHD1, TMPRSS3, FGF16, L3MBTL1,
RCBTB2, FBXL14, PCP4, LIN7B, KLK2, BTN2A3P, MSI1, KATNIP, AK5, MCC, UTRN, HLA-DRA, NAE1, LSP1, SLC1A7, ACADSB, ZNF384, GNB3, ADAMTSL4, LRTM1, ALDOB, SERBP1, GNRH1, RPS26, PMEL,
CUL1, TLR7, MTARC1, DPP4, SPRR3, MUC7, NR0B1, RALGPS1, SLC35F2, HOXC4, SLC16A10, CCR5, ALB, PPP1CC, FTSJ3, LOC100294145, L2HGDH, GDF5, RAN, MAST1, NDUFA6, HSF4, TNIP3, PLAC8, RAD51B,
SRSF5, NUP37, DUOX1, TNFSF10, SAMD14, RPS6KA1, ENTPD3, CPTP, CCDC69, CYP39A1, PAIP2B, MYCN, CHPF2, STUM, OAS3, AKR7A3, CLSTN1, KCNJ3, VASP, RPA3, BDKRB1, KMT2A, ABCD3, LRRC31, GRM3,
TNNT3, TNFRSF13B, H2BC3, RGS9, RPS27A, GUSBP3, CHRNA6, DSPP, NOL7, TMX1, SENP7, PART1, NR4A3, RNF185, FRAS1, CYP7B1, PAPOLA, MIIP, EIF4G3, MPP3, CD69, CBX5, RBX1, SLAMF8, MAL,
PPFIA3, SLC15A2, DSCR4, CERS4, ULK4, SYNE2, THAP11, C2orf72, CSN2, DOT1L, USP24, TMEM212, ZNF197, NSUN5, NTRK3, GPR31, CALB1, TNFSF15, FZD10, OR7E24, ELP6, GRM8, ARTN, HRH4, TGM5,
TUBB7P, POLR2A, DMAC2L, PDZRN4, SERPINI2, ECM2, PDZRN3, NFRKB, ZNF221, ANKRD17, PSMA3, TCHH, PLN, DGKE, ZHX3, TSPAN13, BIRC3, COG7, PCOLCE2, BAHCC1, DIAPH2, FGL2, P2RX3, TMEM144, CCK,
AHR, NAAA, SLC25A14, PRAMEF11, WNT11, GLP1R, MCHR1, NNAT, NMB, ASIC1, TBXAS1, DRD5, SV2C, PAXIP1, HLF, PSMA6, ALKBH1, IGLV4-60, CASQ2, PPP5C, CRYZ, KCNA2, TOMM40, CILP, TTLL12,
LIMK2, TAAR2, P2RY14, PLEKHM2, HNRNPAB, ATXN3L, KCNA3, RNF126P1, VGLL1, BICRA, ZNF43, SLC24A3, SIPA1, MIF, USB1, MORF4L2, KNTC1, ALOXE3, BAHD1, NFATC4, B3GALT2, ALX3, GPA33, FGF14, IL23A,
CDC7, FKBP3, ZFR2, SUSD6, ASMT, PHF20L1, IBSP, CNMD, ZNF592, KIF1C, AHSA1, ITPR1, WNT2, NKRF, TFEC, ABHD17A, MYOG, TUBBP5, CHRDL1, NALF2, GRTP1, PMP2, OBSCN, EPN1, ITM2A,
GP1BA, SELP, GRIN1, NBEAL2, CCDC85C, CNPY4, HEXIM1, CALCA, CRABP1, MTHFR, ACYP1, LCE2B, EPB41L3, GOLGA3, RABGGTA, RPL10A, CYP4F11, NAXD, PPP1R8, KL, MTHFD1, GLRA1, CASP5, TUBAL3, SYN2,
ATN1, ICAM1, SPATA7, MAP3K5, MAP3K1, MED27, RHBDL1, BMP2K, KCNJ13, RPS9, CSNK1E, CTSF, BCAM, ENTPD2, PTGDR, MCTS1, ZWILCH, AQP6, DLX5, HCAR3, PSCA, NPR3, BHMT2, PRB1, IKZF1,
CD101, PYY, FAAH, SP140, RECK, DPPA4, RECQL4, PLA2G2F, TXNL4A, CAVIN3, SUZ12P1, HCG26, GNL2, RTRAF, RPL26, IGLV6-57, FEZF2, SOBP, EMID1, MC4R, KRT33A, KRT4, PCDH11Y, MKI67, VAV3,
SHC3, PDX1, MRPS15, PDCD1LG2, NCR3, KIF25, RRH, SHQ1, ZSWIM1, GSN-AS1, HYI, FAT2, PLA2G4A, NDUFB6, FCGR1BP, SLC12A3, YOD1, CD83, STXBP5L, PAPPA, RPL35A, CTSC, PURG, CPA1, IGL,
SYT5, NIPA2, CINP, KCNC1, GRM7, SYMPK, COL9A3, LPAL2, RAB3B, PCDHGB5, INTS11, NME8, SIRPB1, SAE1, PABPN1, ANKRD36, UBIAD1, BFSP2, RPL29, GFOD3P, CRNN, RAD51AP1, SERPINA7, SLC26A3, PFAS,
CHRM2, TP53I11, HLA-DQB1, IFT54, OLR1, MAB21L2, NRDE2, ABCA8, HCG9, SCUBE2, RPL17, ALDH1A3, NAT2, LOC257152, KRT34, CD180, ST8SIA3, CST6, ZNF80, PRDM9, TMEM123, MUC3A, RTCB, OVOL2, SPTBN2,
TRHDE, DHX38, CADM3, IRF8, PRKCZ, TESMIN, MLXIPL, SPACA1, TNFRSF10C, BCAN, CDH19, HAB1, ZNF407, MTMR2, CROCCP2, VRK1, ADAMTS20, GNA14, CD86, SNW1, PDE12, TAS2R7, CDC45, FYB1, TTYH1,
TNFRSF9, PCSK5, FAM120A, PARPBP, CENPC, DES, LZTS1, EGF, ZNF93, ATXN3, LOC646934, LAMA3, SOAT2, ATP5IF1, H1-0, PEG3, EFCC1, CXCR6, KCNIP1, OR2H2, ERC1, KRT76, CFHR2, INO80B, CAMK2B,
CACNA1A, TBX10, TEDAR, PUS3, VRK3, MTG1, FLRT1, ZNF767P, CYP24A1, RBM28, CENPM, RPE65, BRCA2, CXCL9, ARHGEF26, EXOSC2, TNFSF9, ELP4, HOXA2, CCZ1, TSPAN15, ARF6, ALG5, CLSPN, LIN7A,
RYR3, TREX2, ATXN2, CCR1, LIMD1, LIPF, PPY, KLHL25, ASS1, STXBP2, NRGN, IMPACT, CDC20, GJA5, LIPE, LOC100505650, FXYD3, AP4S1, OCLM, CD244, KCNQ2, ALX4, FOLR2, ZNF32, EDAR,
GBP1, MEOX1, LOC100129361, POTEKP, MUC4, FERRY3, CMPK1, ERCC6L, LSM3, STOML2, KIR2DL5A, GPR19, MBD2, EMX2, ARHGEF15, CFAP70, IL1A, OR3A3, TSPAN9, CDO1, ENY2, ITGB6, LMAN1, RRS1, CDH12,
EIF3I, CYP2W1, AAAS, SLC25A31, PSMB5, SNRNP40, CYP2C18, MAP2K6, CORO1A, ZNF528, DCHS2, CYP2D6, TRHR, DCT, CCR9, PMPCB, FEN1, ATP5MF, IGBP1, LOC100131510, XAF1, KSR1, NLE1, MIS18BP1, SULT1C2,
NGDN, TES, NDUFB2, SLC17A2, CACNB4, EIF2B5, RGS1, CNTN5, SLC4A4, TRAV8-3, OSGEP, IL12RB2, ATP5MC1, ALS2CL, ASCL1, GPR63, IL33, LYPLA2P1, ESRRG, PSME4, KNG1, CD7, UQCC1, MTARC2, PDCD6,
THBS4, SERPINB3, GNGT1, PNPLA2, SLC45A2, H1-4, MED17, PRDM10, TM7SF3, OPHN1, OR7A10, MCM3, TK1, EN2, ERO1A, ADGRF1, MGAT3, SEMG2, FBXO5, DLL3, AP1G2, SLAMF7, CENPU, MIR622, EPN2,
CCNE2, RGS6, CYP3A5, ARCN1, SFRP4, ZC3H7B, F13B, ERN2, SAG, CCL27, CILK1, PAK4, NME3, PDCD1, IL36G, EHHADH, PTPRD, MYH14, SLC17A7, CETN1, MECOM, CACYBP, GPR37, LAMB4, FCGRT,
ALDH6A1, NR2C2, MNAT1, GPR35, SLC16A5, NPHP1, TCP10L3, RPS21, S100A8, SLC34A1, C3orf18, RYR2, DEAF1, NRXN2, IL1R2, ZNRF4, ZC3H4, UPB1, MYO15A, KRTAP2-4, CD48, PLIN1, DGKA, ZMYM3, ZNF155,
DIP2A, SSBP3, PRPS1L1, TUT4, KRT75, MTHFSD, INPP5D, ENO1, CCDC86, BPNT1, EMG1, OR2F2, EDN3, LOC283683, SHPK, PPFIBP2, BBS4, RRP7A, LYRM4, ASXL2, ATP1B2, OGFOD1, MS4A6A, SRP54, MIR9-1HG,
ELF3, UBTF, SMC1A, KRT23, HSPB3, LOC440434, MYH8, DUS2, ATAD2, RAB11A, SULT2A1, ESPL1, PRDX1, CPLX2, NRSN2, CC2D1A, KCTD12, IGFALS, KNL1, NPVF, NUDT11, POMC, UBE2D4, ANAPC5, BMP8B,
TCL6, RGS12, LRRC75B, ZNF613, SUV39H2, LHPP, SIGLEC15, ZNF85, MTHFS, RAPSN, CLUHP3, CD5, OTUD7B, PRLR, CA8, HOXA1, MVD, ZBBX, E2F2, BLNK, TLL2, KPNB1, PCNX2, HAAO, ZNF137P,
LGR5, NADSYN1, ORMDL2, TEAD3, BOP1, LOC647070, CSF2RA, LANCL2, SELL, WASF2, BGN, BEX4, IL3, PEAK1, IRAK4, BPESC1, CDC25A, KCNN1, SLC14A2, PPA1, PSMG2, NOS1AP, DNAAF8, PRSS53, GPATCH4,
C1RL, SUOX, REM1, CDC37, FAP, SYK, NR1I2, EDN2, ST3GAL6, FGD6, PNKP, CLCA3P, FKSG49, HECW1, PKMYT1, ICAM5, BZW2, F7, SYNPO2L, BRD2, MUSK, PLPPR4, IFT25, FBXO22, SLC1A2,
MMP16, DAPP1, VENTXP1, LINC00588, ZNF254, ZNF550, H2AZ1, GUCY1A2, NPBWR2, CD207, LUZP1, AOC3, SST, GAD2, DLK1, TRPS1, RPL23, C2CD2L, RGR, FBXO9, PTPRN, APOBEC3C, APBB1IP, PKLR, ADGRB1,
CELA2B, ONECUT2, NKG7, NDC1, ACVR2A, RNASE2, CD3D, CREB3L2, IFNB1, AK2
